HSF5 (heat shock transcription factor 5)
Homo sapiens, ChEA3 tissue library, breast

Content: genes co-expressed with the factor in samples of this tissue

Co-expressed genes (300):
AC073465.1, OR7E155P, GSTA11P, BST1, IGBP1P1, CTBP2P4, TMEM74, AC005154.7, RP11-301G19.2, SPEM2, ZNF660, USP17L8, RP11-446H18.1, RP11-586E1.1, RP11-567B20.1, STRADBP1, RP11-61K20.1, FAM90A22, PNPLA1, IFNWP4, RP11-46P12.1, LL22NC03-84E4.11, OR2AQ1P, OR10AA1P, RP11-23B5.2,
RP11-811I15.1, IGHEP1, POLR3GP2, AC018735.1, SPEM1, RP11-537H15.4, NKX2-4, RP11-56P9.6, RP11-46D6.5, HIGD1AP17, RP11-344A7.1, CTD-2037K23.1, AK6P1, KRT18P38, RP11-191H23.1, OR13K1P, MTCP1, XRCC6P5, FAM90A4P, LRRC74A, RP11-46D6.4, AC017081.2, POU4F3, FRMPD2B, PSORS1C1,
UGT3A1, CLEC4GP1, RPL7P22, DUX4L32, USP17L11, PSORS1C2, SPZ1, SLC35F4, RP11-384D10.1, TUBB1P1, RP11-72M10.4, IGHV3-47, AADACL3, RP11-211A18.1, HMGB3P2, OR5BJ1P, RP3-422G23.4, EIF4E1B, SAPCD2P3, RP11-272G22.3, CPQ, RP11-393N4.1, BRCC3P1, RP11-81B10.2, MST1L,
OR7E111P, TRIL, AP000721.4, TUBB8P5, TUBB8P11, HCAR2, CTC-360J11.7, MADCAM1, CTD-2126E3.5, RPS12P21, WFDC3, RP11-485B17.10, POLR3K, ERG, C5orf47, PFN1P12, STX1A, GLB1L, RPL7P12, USP17L15, CTB-96E2.2, IFIT6P, SCIMP, RP11-304F15.5, SUN3,
TLL2, USP17L17, SLC1A7, FRMPD2, TMEM72, USP17L9P, PRPF38AP1, OXCT2, GJB6, AC019109.1, HSPA12A, LCE1A, PRELID3A, RP11-622O11.5, SLC60A2, CH17-13I23.2, NEXMIF, SYT15, RYR3, LTO1, IZUMO2, CTD-3187F8.6, TP53TG5, RP1-6P5.2, KCNG3,
RP3-347M6.3, PGAM1P3, KB-1027C11.4, OR4C48P, RP4-724P12.1, RP11-432M8.5, IGKV1OR2-6, TMEM238L, CTD-2530H12.5, RP1-107N3.2, RPL17P37, FAM90A24, RP11-687F6.4, RP13-228J13.8, AC092570.1, VNN3P, RP11-597D13.7, IGHV1OR15-2, RP1-95L4.3, RP11-432M8.12, IGHV3-62, PNOC, RP11-59E19.3, GOLGA8VP, OR4C46,
THSD7B, RPL21P104, TAF3, TNFRSF9, RP11-231N9.1, NF1P8, RETREG3, FRMPD3, CPNE6, IGKV1OR1-1, RUNX3, RP11-616L12.4, RP11-504P24.5, RP11-123C21.3, AC002310.10, RP11-321E2.2, RP11-359B20.1, RP13-824C8.2, KYNUP2, AC009487.6, CTD-2561J22.1, RP11-1074O12.1, HMGB1P39, SLC25A14P1, MRPL37P1,
MST1P2, DUX4L47, MTCO1P17, CBX5P1, CHST5, RP11-67P15.1, SLC51B, SCNM1, PLXDC2, LDB1, AC010132.11, TRAV26-1, RFTN2, RP11-1281K21.3, NDST2, SMIM18, OTUD4P1, AC023128.2, RP3-336K20__B.2, USP17L6P, RP3-472M2.2, ARHGAP42P4, USP17L16P, RP11-618N24.1, DUX4L46,
ARHGAP42P1, CBX1P1, EEF1E1-BLOC1S5, MPPE1P1, RPL6P25, BTF3P13, USP17L10, AGMO, RPS15AP16, RP11-250H24.6, CEACAM20, RP1-40G4P.1, ZPBP2, USP17L14P, MROH8, CRAT, ZNF843, MAGOH2P, RASGRP4, CFAP68, AC092664.1, ZBTB8B, NKAIN3, PTP4A2, RLN3,
AC098824.6, ABC7-42404400C24.1, SLC13A3, NF1P6, ARHGAP42P5, CLUH, PSMB3P2, TUBB8P10, GS1-124K5.12, RP11-134E15.1, ZNF473, PASK, LRRC37A5P, DPRXP6, SLC17A4, UBE2D1, TUBB8P6, ZNF583, RP3-389A20.2, LHX9, SYT6, RP1-34L19.1, RP11-166N6.3, FAM90A2P, IGHV3OR16-8,
KLHL30, ACER2, AC026954.6, RP11-505K9.4, ARMH3, RP11-760D2.10, RP11-362I1.2, FAM90A12, PFN1P4, RPL3P11, ANKRD20A2P, RP3-334F4.2, VSX1, PFN1P3, FCGR1CP, AC012078.2, IGKV1D-27, RP11-640M9.4, AC013429.5, OR10AK1P, COQ6, ARPIN, L1TD1, RP4-756H11.5, OR4K7P,
CASP5, NIFKP8, NANOGP4, CTD-2165H16.3, NDUFAF4P2, ZNF543, MLECP1, OR7E108P, TUBB3P1, FAM90A10, RP11-62H7.2, CTB-70D19.1, AFAP1, USP17L7, NACAP2, RP11-616M17.1, CTD-2006C1.13, NICN1, GPR61, RP1-273G13.1, POMGNT1, MTND2P12, AC004893.10, RP11-432M8.9, MORF4
